histone locus body
Homo sapiens, Harmonizome dataset COMPARTMENTS Text-mining Protein Localization Evidence Scores

A nuclear body associated with the histone gene locus that is thought to contain all of the factors necessary for histone mRNA transcription and pre-mRNA processing. In Drosophila, U7 snRNP is located in the histone locus body rather than the distinct Cajal body. (Gene Ontology, GO_0035363)

Set type: cellular component
Association: protein-cellular component associations from automated text-mining of biomedical literature
Measurement: association by text-mining

Genes (97):
- TARBP2 (TARBP2 subunit of RISC loading complex)
- SCX (scleraxis bHLH transcription factor)
- LSM11 (LSM11, U7 small nuclear RNA associated)
- LSM10 (LSM10, U7 small nuclear RNA associated)
- ERBB2 (erb-b2 receptor tyrosine kinase 2)
- LCN2 (lipocalin 2)
- NPAT (nuclear protein, coactivator of histone transcription)
- HINFP (histone H4 transcription factor)
- FUT2 (fucosyltransferase 2 (H blood group))
- SNRPD2 (small nuclear ribonucleoprotein D2 polypeptide)
- ERVW-1 (endogenous retrovirus group W member 1, envelope)
- SCIN (scinderin)
- CKAP2 (cytoskeleton associated protein 2)
- STX8 (syntaxin 8)
- SUMF2 (sulfatase modifying factor 2)
- ARSH (arylsulfatase family member H)
- POLN (DNA polymerase nu)
- COIL (coilin)
- LRRC4C (leucine rich repeat containing 4C)
- PGS1 (phosphatidylglycerophosphate synthase 1)
- CASP8AP2 (caspase 8 associated protein 2)
- DTX1 (deltex E3 ubiquitin ligase 1)
- AFG2A (AAA ATPase AFG2A)
- SLBP (stem-loop histone mRNA binding protein)
- PSD (pleckstrin and Sec7 domain containing)
- ZAN (zonadhesin)
- CYP2C9 (cytochrome P450 family 2 subfamily C member 9)
- APEH (acylaminoacyl-peptide hydrolase)
- MEGF6 (multiple EGF like domains 6)
- EPHA4 (EPH receptor A4)
- NBPF8 (NBPF member 8)
- POLI (DNA polymerase iota)
- HYLS1 (HYLS1 centriolar and ciliogenesis associated)
- TSKU (tsukushi, small leucine rich proteoglycan)
- GPR148 (G protein-coupled receptor 148)
- TECR (trans-2,3-enoyl-CoA reductase)
- ATP8A1 (ATPase phospholipid transporting 8A1)
- HOXA1 (homeobox A1)
- SYMPK (symplekin scaffold protein)
- LST1 (leukocyte specific transcript 1)
- POU2F1 (POU class 2 homeobox 1)
- SELENBP1 (selenium binding protein 1)
- FANCB (FA complementation group B)
- CBS (cystathionine beta-synthase)
- LGALS4 (galectin 4)
- RSPO1 (R-spondin 1)
- DDX20 (DEAD-box helicase 20)
- KNTC1 (kinetochore associated 1)
- DCPS (decapping enzyme, scavenger)
- BAK1 (BCL2 antagonist/killer 1)
- POU2F3 (POU class 2 homeobox 3)
- CAND2 (cullin associated and neddylation dissociated 2 (putative))
- SCN2A (sodium voltage-gated channel alpha subunit 2)
- FANCL (FA complementation group L)
- FBLL1 (fibrillarin like rRNA 2'-O-methyltransferase 1)
- SH2D1A (SH2 domain containing 1A)
- LSM1 (LSM1 homolog, mRNA degradation associated)
- CDR1 (cerebellar degeneration related 1)
- SNRPD1 (small nuclear ribonucleoprotein D1 polypeptide)
- TBP (TATA-box binding protein)
- TOX (thymocyte selection associated high mobility group box)
- CYP3A4 (cytochrome P450 family 3 subfamily A member 4)
- CYP2C19 (cytochrome P450 family 2 subfamily C member 19)
- H1-5 (H1.5 linker histone, cluster member)
- PHGDH (phosphoglycerate dehydrogenase)
- WDHD1 (WD repeat and HMG-box DNA binding protein 1)
- DAND5 (DAN domain BMP antagonist family member 5)
- SUPT6H (SPT6 homolog, histone chaperone and transcription elongation factor)
- P4HTM (prolyl 4-hydroxylase, transmembrane)
- SRSF2 (serine and arginine rich splicing factor 2)
- LGR5 (leucine rich repeat containing G protein-coupled receptor 5)
- THOP1 (thimet oligopeptidase 1)
- CDK2 (cyclin dependent kinase 2)
- MLC1 (modulator of VRAC current 1)
- GUSB (glucuronidase beta)
- CLPB (ClpB family mitochondrial disaggregase)
- CRX (cone-rod homeobox)
- SYCN (syncollin)
- NBPF10 (NBPF member 10)
- XRCC6 (X-ray repair cross complementing 6)
- ILF3 (interleukin enhancer binding factor 3)
- NR4A1 (nuclear receptor subfamily 4 group A member 1)
- PPIG (peptidylprolyl isomerase G)
- MOGS (mannosyl-oligosaccharide glucosidase)
- HLA-A (major histocompatibility complex, class I, A)
- CSN1S1 (casein alpha s1)
- CD2 (CD2 molecule)
- FRY (FRY microtubule binding protein)
- CYP2D7 (cytochrome P450 family 2 subfamily D member 7 (gene/pseudogene))
- PRRC2A (proline rich coiled-coil 2A)
- HSD11B1 (hydroxysteroid 11-beta dehydrogenase 1)
- GNAS (GNAS complex locus)
- CYP2D6 (cytochrome P450 family 2 subfamily D member 6 (gene/pseudogene))
- TCHH (trichohyalin)
- HEXB (hexosaminidase subunit beta)
- PNLIP (pancreatic lipase)
- FGD1 (FYVE, RhoGEF and PH domain containing 1)
